Organism: Homo sapiens
Source: Harmonizome dataset DISEASES Text-mining Gene-Disease Association Evidence Scores
Set type: disease
Association: gene-disease associations from automated text-mining of biomedical literature
Measurement: association by text-mining

Genes (78):
POMC, AVP, IGF1, PRL, TRH, PROP1, MCM6, SCRT1, INS, FAR2, LEP, GHRL, ADAMDEC1, IGFBP3, GNRH1, GHRH, SUDS3, HCRT, PYY, IGFBP1, GH1, NDUFS3, MIER1, KRT8, RBP2,
POU1F1, GHRHR, MMP20, FABP5, CTNNB1, SATB2, LGALS3, HESX1, KRT7, NR4A3, CYS1, GHR, EPCAM, SST, CRABP2, INTS11, THEM4, RBFOX3, KITLG, CA9, PLAUR, OR10A4, MID2, AIP, KRT14,
AGRP, ENAM, PTTG1, VEGFA, LEPR, TIMP4, SULT1A1, MKI67, MTAP, TP53, PCNA, SP7, IDH1, GSK3B, MAP2, AMELY, B4GALT5, FXYD5, KRT5, AMELX, LEF1, CST7, MIR145, MC4R, TTR,
SYP, PGR, F8

Set: sella turcica neoplasm
